# GAGUUGC

Organism: Mus musculus
Source: miEAA, miRBase Seed family mature

microRNAs (1):
- mmu-miR-219a-1-3p
